XPC complex
Danio rerio, Gene Ontology annotations

A nucleotide-excision repair complex that is involved in damage sensing during global genome nucleotide excision repair (GG-NER). It is part of the pre-incision (or initial recognition) complex bound to sites of DNA damage. In human, it is composed of XPC, RAD23B and CETN2.

Identifier: GO:0071942
Parent terms: is a nucleotide-excision repair complex
Aspect: cellular component
Evidence codes: IBA biological aspect of ancestor

Genes annotated directly (1):
- xpc (xeroderma pigmentosum, complementation group C): part of, IBA
